E2F8 (E2F transcription factor 8)
Homo sapiens, ChEA3 tissue library, all tissues

Content: genes co-expressed with the factor in samples of this tissue

Co-expressed genes (300):
RRM2 MKI67 FANCI NCAPG2 SHCBP1 ARHGAP11A ATAD2 BUB1B NUSAP1 NCAPG PLK4 SMC4 MCM4 CDCA5 CCNA2 TPX2 PCNA KIFC1 TMPO TCF19 HJURP MCM7 FBXO5 CDCA8 NCAPH
KIF2C RAD51AP1 EXO1 ZWINT RRM1 MELK RFC3 FEN1 TOP2A HASPIN MCM3 KIF11 CDC6 CDK1 TFDP1 MYBL2 NCAPD2 PRC1 NUF2 KIF23 SPAG5 MCM10 CKAP2L RAD54L ESPL1
HMGB2 MCM2 KIF4A CCNF E2F2 INCENP KIF15 SMC2 AURKB RUMY3 TYMS CEP85 STIL NCAPD3 SKA3 ECT2 CSE1L CENPU DDIAS BRCA2 FOXM1 KIF18A ESCO2 TOPBP1 DTL
CIP2A MAD2L1 PA2G4 DNAJC9 CDCA2 BIRC5 TUBA1B KIF24 TICRR RFWD3 MTHFD1 BLM BUB1 OR5P1P ASPM NSD2 PLEKHG7 DSCC1 TK1 UBE2T RACGAP1 CDC20 CDC45 PAICS WDR76
HSPD1 DEK POLQ CEP55 LMNB1 CENPN GART CKAP5 RUMY4 NANOGP4 DHFR UHRF1 NUP153 BRCA1 PBK CCNB1 DEPDC1 SKA1 MASTL KIF22 SUPT16H MTFR2 CNOT1 SSRP1 HMMR
PRKDC SYNCRIP POLA1 NDC1 DKC1 SF3B3 HNRNPF CCT6A ABCE1 USP1 CLSPN CDC25A XRCC5 FAM111B ZNF367 CCNB2 MGME1 GTSE1 KIF14 NUP205 PARPBP FANCD2 POLE NOLC1 E2F1
CKAP2 RFC5 NEMP1 RAD18 MCM5 KIF20A RFC4 TTF2 DNMT1 PARP1 GINS2 SMC1A VRK1 RAN DIAPH3 ATAD5 RCC1 PRDX3P4 NAA50 DDX21 LBR PLK1 G3BP1 AURKA NUP50
PKMYT1 TSR1 NDC80 HNRNPA2B1 POC1A KNTC1 CNTF RP1 WDHD1 SRSF2 RRP1B HMGB1 CDKN3 ORC1 SACK1D SRSF9P1 RUMY2 CDCA7 CCT3 SPDL1 GMNN BUB3 TROAP SRSF10 BRIX1
TTK SRSF1 DARS2 IQGAP3 SGO1 CDC25C CDCA3 LIG1 BARD1 ARHGAP19 TACC3 RAD21 CTPS1 APOBEC3B CCNE1 TUBB HEATR1 ANLN NUP210 MSH2 TFRC MCM8 SRPK1 HNRNPU LRPPRC
PCLAF POLD3 LMNB2 SERBP1 SUZ12 KIF20B DHFRP1 DHX9 ERCC6L ATIC RBBP8 KPNA2 RBL1 DEPDC1B CHAF1A AC018641.7 H2AZ1 PHF19 CCT5 POLA2 CENPE PTGES3 SPTA1 NOP14 GINS1
SMPD4 TUBG1 CENPF SKP2 MTHFD2 MDC1 EIF3A SPC24 CDCA7L HSPA9 CKS1B PPIA HCFC1 DLGAP5 CDK2 HMBS KMT5A KPNB1 EIF2S1 EZH2 ABCB10 TRAIP MND1 MTAP DHX15
XPO5 HELLS PTBP1 TRIP13 WDR62 DDX11 GARS1 ERI2 CCT7 FAM111A CDC27 RP11-22B23.1 NUP107 CHEK1 CCT8 NPM1 NUP188 EIF4G1 EXOSC9 BAZ1B ANK1 TCF3 ILF2 RCC2 TIMELESS
